Organism: Xenopus tropicalis
Source: Alliance of Genome Resources disease annotations
Evidence codes: IEA electronic annotation

Associated genes (3):
- morc2 (MORC family CW-type zinc finger 2): implicated via orthology, IEA based on MORC2 (Hsa)
- aars1 (alanyl-tRNA synthetase 1): implicated via orthology, IEA based on ALA1 (Sce)
- aars2 (alanyl-tRNA synthetase 2, mitochondrial): implicated via orthology, IEA based on ALA1 (Sce)

Further genes annotated to more specific terms (6):
coa7, dcaf8, gan, rcc1, setx, tdp1

Disease: axonal neuropathy
Identifier: DOID:7319
Parent terms: is a neuropathy
Child terms with annotated genes: infection-induced acute-onset axonal neuropathy (1); Giant Axonal Neuropathy (2); Autosomal Recessive Spinocerebellar Ataxia with Axonal Neuropathy (3)
